Organism: Homo sapiens
Source: ChEA3 tissue library, upper GI
Content: genes co-expressed with the factor in samples of this tissue

Co-expressed genes (300):
SUCLG2P2, IL12A, PABPC1P4, RPS2P39, PPP1R8P1, UBE2CP1, RPL7AP71, DIRC1, CXXC1P1, RP11-161H23.10, ADAMTS7, AC004754.3, CHRNB1, RP11-308D16.2, AC005300.5, TMEM177, CXCR5, RPL36AP13, ZNF749, HOXA3, RPL29P3, NKAIN4, RPS4XP19, DIMT1, OR1J1,
ASB14, MCRIP2P1, MKRN5P, ARL6, CTC-232P5.4, PNMA6A, RARB, NYNRIN, FGF20, ZNF680, CLVS2, ZNF385D, RPL23AP65, RP11-476B13.2, PNPLA4, CHRD, TFPI2, HLA-DQB2, TEAD3, CPXM1, BOLA2, RP11-20O24.4, SYNGR1, ZBED3, RAB39A,
PTPN2, TBX2, RPL23AP2, ZNF805, MTND4P13, SNX25, RNF7, FAM231D, ZNF404, BMP4, RPS7P4, PCDHB2, HSPA12A, CDK2AP1, RP11-722G7.1, XXBAC-B476C20.10, OLFML3, STIM2, WWOX, SIVA1, TNFRSF6B, RPS2P32, COIL, TMEM119, POPDC2,
IDH3G, CFAP99, ROBO2, ZNF20, RPS2P6, HNRNPA1L3, ITGB3BP, AP000347.4, PGRMC2, SH2D7, TMSB15A, MARCKS, NSUN5, WDR83, FRG1HP, C8orf34, PCDHB7, RP11-848P1.9, SH3BP5, AKTIP, SNRNP48, RPS14P8, MFAP2, NREP, PPFIA2,
RPL41P2, TCF21, FZD3, RP11-51O6.1, NPTXR, CLDN22, RPLP2, ERG, RPS15AP1, LIN37, UBXN1, AGGF1, SPOPL, RP11-267M23.6, COL9A1, TSSK3, CH17-472G23.4, DHX29, GJA5, RP3-423B22.5, CLYBL, RP11-715I4.1, PURG, MTCYBP12, AC245100.1,
CPED1, SKA2, ATP5MC2P1, INTS4, NGFR, C1QTNF3, FOXF1, GCK, RPL34, RP11-433A19.2, EIF4E2, AC098614.1, GRIN3B, PRICKLE1, BMS1P22, GUCY1B1, RPL7AP28, SLC5A10, PES1P2, CISH, ACTC1, ST6GAL2, RPL12P38, MFAP4, RANP4,
SLC22A31, TLCD4-RWDD3, RPS15A, ST6GALNAC5, LGALS17A, AC069257.6, RBMS1, RP11-793H13.10, ADAM28, ZNF529, RP11-597G23.1, AGAP4, SYT10, CFAP53P1, NPIPB7, FGF18, RPL21P111, RRN3P2, TSTD3P, IQANK1, SMIM10L2B, PYROXD2, KCP, KRT40, ORMDL2,
MRLN, CCDC8, CLEC4M, ELOCP19, RP11-312A15.3, INTS12, RPL37P2, NAPEPLD, LAMC3, SPRED2, ADAMTS19, IER3IP1, RPS28, RPS7P10, RP11-466H18.1, MGMT, GABARAP, TAAR3P, RPS7P6, TMEM18, LURAP1L, CH17-5A7.1, UBA52, DCLK2, TRMT112,
TEN1-CDK3, TMEM14C, SCNN1D, SLC4A5, PTN, RP1-179P9.3, UBE2L3, LSM8, SNF8, NR2C2AP, RP11-734J24.1, RP11-507M3.1, LRRC75A, CTC-479C5.12, AC104451.2, STMND1, MOCS1, PAIP2, NIPA1, RPL28, SEPTIN7P9, RPL31P11, LRRC37A11P, AKAP10, HES4,
EIF3F, DCPS, SLC35H1, RP11-515E23.1, DNM1P51, RP11-553N16.1, CCNYL2, MAPK7, ZC3H6, HCFC2, MACROH2A2, IMMP1L, SELENOH, TIRAP, RP11-874G11.1, PKMP3, SUMO2, RP11-677N16.1, TOX, ZSWIM7, SH2D6, EDIL3, LAMTOR5, RP11-247I13.3, AC002398.9,
RP11-170M17.2, CBLN1, EIF5AL1, RPL7P38, HOXA6, KRCC1, RTP1, SPTBN4, LIMS3, SEM1, CFAP90, PRKD1, CYP4A11, RPL27A, MARCHF5, COPS9, GTF2IP7, NDUFB7, LUC7L2, RPL27AP5, EPHB6, RP11-463D19.2, ZIC1, THBS2, ADPRHL1,
MAU2, ARL4D, AC159540.14, C1orf54, DHPS, EXOC3L4, IQCF1, RP11-925D8.1, RPLP0P2, CLEC2B, RP11-949J7.8, LYSMD4, RPL37, CTC-451P13.1, RPS27, C11orf96, ANAPC11, GLMP, MORN2, NTHL1, LTBP4, ZNF684, IL9R, TUBA4B, RCCD1

Transcription factor: HOXA4 (homeobox A4)
